microRNA set: METTL24
Species: Homo sapiens
Database: miEAA, miRTarBase mature

microRNAs (12):
- hsa-miR-1248
- hsa-miR-5699-5p
- hsa-miR-1237-3p
- hsa-miR-4758-3p
- hsa-miR-6868-3p
- hsa-miR-4778-3p
- hsa-miR-6889-3p
- hsa-miR-3189-5p
- hsa-miR-5007-3p
- hsa-miR-4717-3p
- hsa-miR-6884-3p
- hsa-miR-4480
